PMC3255547-supp 007401 DMM007401TableS3.xls-SRBCT down-Human Homolog
Homo sapiens, Enrichr library Rummagene signatures

Study: PMC3255547
Set type: gene sets mined from supplementary tables of open-access papers
Resource: https://rummagene.com/

Labelled down (143):
KANK1, LIPG, FN1, SYPL1, ELOVL4, CLDN11, ANXA5, ZAR1, SLC7A10, DBNDD2, GPR17, PHYH, TTYH2, NANOS1, DAZ3, BHLHE41, ADGRL1, APOD, GDF3, JAM3, ACADVL, KIF20A, CHIA, EPCAM, PPP1R3B,
BRD7, EIF4E1B, GAPDH, MTA1, DAZ1, DOP1B, PHC2, ANXA3, TUBA4A, CUTA, MID1IP1, HNRNPA0, CLDN6, SPTAN1, ZP3, CAPG, CAD, H1-8, PTTG1IP, CFL1, MPV17, BTG4, CYP11A1, POU5F1B, KPNA2,
NME4, PPP1R3C, CST7, SLC25A37, RND3, ANXA4, ANKRD22, A2M, PARP12, CA4, RDH10, PON2, PCIF1, FOXH1, PPT2, ZP2, DAZ4, DYNLL2, CRYZ, DLX5, GRB10, GMNN, DPYD, LTF, QDPR,
MAF, CYGB, CADPS2, ELN, PMP22, ACP5, DAZL, TRIM35, ELOVL6, PCDHAC2, SIVA1, UQCC2, SIAH2, MOS, RAB32, TRIP10, ENC1, POU5F1, LPL, HSPA8, PABPC4, CLDN4, POP4, S100A1, MYOF,
TRAM2, CCNA1, ANXA2P2, GTSF1, EIF4A1, DAZ2, ELOVL7, SDCCAG8, FOXD3, FLNC, HMGCS1, PABPN1, DLGAP2, AFAP1L1, DSPP, TATDN2, GTF3A, FHL1, DHRS13, ANXA2, SRP68, MTREX, MYCN, HNRNPK, FHL3,
PPARGC1B, CYP2J2, SYBU, ST6GALNAC1, CD9, BIRC5, SLC7A1, OPA1, SSUH2, PPP1R9B, ALCAM, QSOX1, GJC2, PREX2, HOMER3, DDX41, ADSS2, CPEB1
